Kinase: PHKG1 (phosphorylase kinase catalytic subunit gamma 1)
Organism: Homo sapiens
Source: KEA3, prePPI library
Content: binding partners predicted by PrePPI

Interacting proteins (505):
AAK1, ABL1, ABL2, ABTB2, ACTN3, ACVR1C, ACVR2B, ADIPOQ, ADPRHL1, ADRA1B, AGL, AIFM3, AKT1, AKT2, AKT3, ALK, AMHR2, ANKK1, ANKRD13C, ANKRD24, ANKRD33B, ANKRD34A, ANKRD37, ANKRD65, ANKRD9,
ANKS3, ARAF, ARPP19, ASB10, ASB11, ASB12, ASB15, ASB16, ASB18, ASB4, ASB5, ASPG, ATF3, ATF4, ATP5F1C, AURKA, AURKC, AVP, B3GALT6, B3GAT2, B3GAT3, B3GNT8, B4GALT1, B4GALT7, B4GAT1,
BAG3, BLK, BMPR1B, BMPR2, BMX, BRAF, BRSK1, BRSK2, C1QTNF2, CACNA1A, CALML3, CAMK1, CAMK1D, CAMK2A, CAMK2B, CAMK2D, CAMK2G, CAMKK1, CAMKK2, CAMKV, CAMTA2, CAV3, CCNB1, CCND1, CCND2,
CCND3, CCNE1, CCNG1, CCNI2, CCNP, CDC42BPA, CDC42BPB, CDC42BPG, CDK1, CDK11A, CDK11B, CDK13, CDK14, CDK15, CDK18, CDK2, CDK3, CDK4, CDK5, CDK5R1, CDK5R2, CDK6, CDK9, CDKL1, CDKL2,
CDKN2A, CELF3, CELF4, CELF5, CELF6, CERCAM, CHEK1, CHST13, CHUK, CILK1, CIT, CLK2, CLK3, CLK4, CMAS, COBL, COLGALT1, COLGALT2, COQ8A, CORO1C, CORO6, COX6A2, CSK, CSNK1A1, CSNK1A1L,
CSNK1D, CSNK1E, CSNK2A1, CSNK2A2, CSNK2A3, CTRC, DAPK1, DAPK2, DAPK3, DCLK1, DCLK2, DCLK3, DDR2, DMPK, DNAI2, DYNC2LI1, DYRK1A, DYRK1B, DYRK2, DYRK4, EGFLAM, EGFR, ENO1, ENPP1, EP300,
EPHA1, EPHA10, EPHA5, EPHA8, EPM2A, EPS8L1, ERBB2, ERBB3, ERN1, ERN2, ESPN, ESPNL, EXT2, FBP2, FES, FGFR2, FGFR3, FGFR4, FSD2, FUT4, FUT8, FYN, G6PC1, GAL3ST3, GAPDH,
GAPDHS, GBE1, GCK, GNAL, GNAO1, GNAS, GNAT1, GNB4, GNMT, GPANK1, GRB10, GRK1, GRK2, GRK3, GRK4, GRK5, GRK6, GRK7, GSK3A, GSK3B, GUCY2D, GUCY2F, GYG1, GYG2, GYS1,
GYS2, HDAC1, HDAC4, HIPK2, HIPK3, HIPK4, HNRNPR, HSP90AA1, HSP90AB1, HSPA1L, HSPA8, IGF1R, IKBKE, IL6ST, ILK, INPPL1, INS, INSR, INSRR, IRAK1, IRS1, IRS2, ITK, ITPR3, JAK1,
JAK3, KALRN, KSR1, KSR2, LALBA, LATS1, LATS2, LIMK1, LIMK2, LMTK1, LMTK3, LTK, LY6G6F, MAK, MAP2K1, MAP2K2, MAP2K3, MAP2K6, MAP2K7, MAP3K1, MAP3K10, MAP3K11, MAP3K12, MAP3K13, MAP3K14,
MAP3K15, MAP3K19, MAP3K2, MAP3K20, MAP3K21, MAP3K3, MAP3K4, MAP3K5, MAP3K6, MAP3K7, MAP3K8, MAP4K1, MAP4K2, MAP4K5, MAPK1, MAPK11, MAPK12, MAPK14, MAPK15, MAPK3, MAPK4, MAPK8, MAPKAPK2, MAPKAPK3, MAPKAPK5,
MAPT, MARK2, MARK3, MARK4, MAS1, MAST1, MAST2, MAST3, MAST4, MAT2B, MATK, MIB2, MINK1, MKNK1, MKNK2, MOK, MOS, MTOR, MYH7, MYLK, MYLK2, MYLK3, MYO3A, MYO3B, NDUFS4,
NEK10, NEK11, NEK2, NEK3, NEK6, NEK8, NEK9, NIM1K, NLK, NOTCH1, NPAS4, NPR1, NPR2, NRAP, NRBP1, NRBP2, NRK, NTRK2, NUAK1, NUAK2, NUCLEOLIN, NYAP1, OBSCN, OSBPL1A, OTOR,
OXSR1, PAK1, PAK2, PAK3, PAK4, PAK5, PAK6, PC, PCDH12, PDGFRB, PDPK1, PDPK2P, PDX1, PFKFB1, PHKA1, PHKA2, PHKB, PHKG1, PHKG2, PIK3R4, PIM1, PKLR, PKM, PKMYT1, PKN1,
PKN3, PLCG2, PLEKHH3, PLK1, PLK3, PLK5, PNCK, POFUT2, PPARGC1A, PPFIA2, PPFIA3, PPFIA4, PPP1CA, PPP1CB, PPP1CC, PPP1R12C, PPP1R16A, PPP1R1A, PPP1R2, PPP1R27, PPP1R2B, PPP1R2P1, PPP1R3B, PPP1R3C, PPP1R3D,
PPP1R3E, PRDM16, PRKAA1, PRKAA2, PRKACA, PRKACB, PRKACG, PRKAG1, PRKAG2, PRKAG3, PRKAR1B, PRKAR2A, PRKAR2B, PRKCA, PRKCB, PRKCD, PRKCE, PRKCG, PRKCH, PRKCQ, PRKCZ, PRKD1, PRKD2, PRKD3, PRKG1,
PRKG2, PRKX, PSKH1, PSKH2, PTGES3, PTK2, PTK6, PXK, PYGB, PYGM, RAF1, RET, RIOK3, RIPK1, RIPK2, RIPK3, ROCK1, ROCK2, RPS6KA1, RPS6KA2, RPS6KA3, RPS6KA4, RPS6KA6, RPS6KB1, RPS6KB2,
RPS6KL1, RUNX1T1, RYR1, SBK2, SGK2, SGK3, SIK1, SIK2, SIK3, SLC1A3, SLC25A12, SLC25A3, SLC25A4, SLK, SMAD3, SNCA, SNRK, SOCS1, SORBS1, SPEG, SRC, SRD5A3, SRMS, STK11, STK24,
STK25, STK3, STK32A, STK32B, STK32C, STK33, STK38, STK38L, STK39, STK4, STK40, STKLD1, STRADB, TAOK1, TAOK2, TBCK, TESK1, TEX14, TGFBR1, TLK1, TLK2, TNIK, TNK2, TP53RK, TPI1,
TRIB1, TRIB3, TRIO, TSSK1B, TSSK2, TSSK3, TSSK4, TSSK6, TTBK1, TTBK2, UBE3A, UHMK1, ULK1, ULK2, USH1G, UST, VARS1, VRK1, WDR7, WDTC1, WNK2, WNK3, XYLT1, XYLT2, YWHAB,
YWHAE, YWHAG, YWHAQ, YWHAZ, ZAP70
